hypoxia
Homo sapiens, Harmonizome dataset GeneRIF Biological Term Annotations

reduced oxygenation of body tissues resulting in the decreased pressure of this component of body gases; commonly due to hypoxemia (Mammalian Phenotype Ontology, MP_0005039)

Set type: biological term
Association: gene-biological term associations from literature-supported statements describing functions of genes
Measurement: association by literature curation

Genes (724):
ABCA1, ABCB1, ACAN, ACE2, ACKR3, ACO1, ACO2, ACP3, ACSS2, ADA, ADA2, ADAM12, ADAM17, ADAMTS1, ADK, ADM, ADORA2A, ADORA2B, ADRB2, AFP, AGGF1, AGO2, AGT, AHR, AKT1,
ALAS2, ALK, ALKBH5, ALOX15, ALOX15B, ALOX5AP, ANG, ANGPT1, ANGPT2, ANGPT4, ANGPTL4, ANKRD37, ANXA1, APC, APEX1, APIP, APLN, APLNR, APP, AQP1, AQP4, AR, AREG, ARG1, ARG2,
ARNT, ARSB, ASCL1, ASCL2, ASPH, ATF4, ATG5, ATM, ATP13A2, ATP1A1, ATR, ATRIP, AURKA, BAD, BAK1, BARD1, BAX, BCL2, BCL2L1, BCL2L11, BDKRB2, BDNF, BECN1, BHLHE40, BHLHE41,
BIRC3, BIRC5, BLVRA, BMP2, BMPR2, BNIP3, BNIP3L, BRAF, BRCA1, BRCA2, BRF1, BSG, CA9, CAD, CADM1, CALCRL, CAMKK2, CAPN1, CASP3, CASP5, CASP6, CASP7, CASP8, CCL2, CCL28,
CCL5, CCN1, CCN2, CCND1, CCR5, CCR7, CD24, CD36, CD44, CD59, CD74, CDC25A, CDCA5, CDH1, CDH5, CDK2, CDK5, CDKN1A, CDKN1B, CDKN2A, CDR2, CEBPD, CFH, CFTR, CHEK1,
CHEK2P2, CHRM1, CHRM2, CIRBP, CLU, CNMD, COL18A1, COL2A1, CREB1, CSF1, CSNK2A1, CTBP1, CTF1, CTH, CTNNB1, CTNNBIP1, CX3CL1, CX3CR1, CXCL12, CXCL8, CXCR4, CXCR6, CYBB, CYGB, CYP19A1,
CYP1A1, CYP2C9, CYP2D6, CYP2J2, CYP51A1, DCK, DDIT3, DDIT4, DDX3X, DDX6, DEGS1, DEGS2, DICER1, DKK1, DLK1, DLL4, DNAJB6, DNM2, DNMT1, DNMT3A, DPP4, DRAP1, DRD3, DRD4, DUSP1,
E2F3, E2F4, EDN1, EDN2, EDNRB, EEF2, EFNA3, EGF, EGFR, EGLN1, EGLN2, EGLN3, EGR1, EHMT2, EIF2AK3, EIF4E, EIF4EBP1, ELAVL1, ELL, ENG, ENO1, EP300, EPAS1, EPO, EPOR,
ERBB2, ERCC6, ERO1A, ERRFI1, ERVW-1, ESR1, ESR2, ESRRA, ESRRB, ESRRG, ETS1, F2, F7, FABP1, FABP3, FABP4, FADD, FAS, FASLG, FASN, FBLN5, FBXW7, FGF2, FGF9, FGFR3,
FH, FHL2, FLT1, FLT4, FLVCR1, FN1, FOS, FOXO1, FOXO3, FOXO4, FOXP1, FOXP3, FSTL3, FURIN, GAPDH, GAST, GBE1, GCM1, GDF10, GDF15, GJA1, GJB1, GLG1, GLIPR2, GRB2,
GSTM1, GSTP1, GSTT1, GYS1, GZMB, H4C16, HAMP, HBEGF, HCRTR1, HDAC1, HDAC2, HDAC4, HDAC7, HDC, HES1, HGF, HGFAC, HIF1A, HIF3A, HILPDA, HLA-DQB1, HLA-G, HMBS, HMGA1, HMGB1,
HMOX1, HMOX2, HNF1B, HNRNPA2B1, HNRNPL, HPSE, HRK, HSD11B2, HSP90B1, HSPA1B, HSPA5, HSPA9, HSPB1, HYOU1, ICAM1, ID1, ID2, IDH1, IDH2, IFNG, IFT88, IGF1, IGF1R, IGFBP1, IGFBP3,
IGFBP6, IGFBP7, IHH, IKBKB, IKZF1, IL10, IL11, IL15, IL17A, IL18, IL1B, IL2, IL20, IL6, ILK, ING4, INHBA, IREB2, ISCU, ITGA4, ITGA5, ITGAM, ITGB1, ITGB2, ITGB3,
ITGB3BP, JAK1, JAK2, JUN, JUND, KAT2B, KCNA3, KCNA5, KCNH2, KCNK13, KCNK2, KCNK9, KCNMA1, KCNMB1, KCNN2, KDM1A, KDM3A, KDM4B, KDM4C, KDR, KIT, KITLG, KLF6, KLHL20, KMT2A,
KRAS, LAMA3, LAMP3, LCK, LCN2, LDHA, LDHB, LDLR, LEP, LEPR, LGALS1, LOX, LOXL2, LPIN1, LRP1, LUC7L3, MAFB, MAGED1, MAP1LC3B, MAP2K1, MAP2K2, MAP3K7, MAPK1, MAPK14, MAPK3,
MAPKAPK2, MAX, MB, MCAM, MCL1, MCM6, MDK, MDM2, MDM4, MEF2C, MET, MGARP, MICA, MIF, MIR100, MIR106B, MIR138-1, MIR138-2, MIR155, MIR20A, MIR21, MIR210, MIR23B, MIR27A, MIR302A,
MIR30C1, MIR30C2, MIR361, MIR424, MIR494, MIR497, MITF, MLH1, MME, MMP1, MMP14, MMP15, MMP17, MMP2, MMP3, MMP9, MNS1, MPO, MSH2, MSH3, MST1R, MT-ND3, MT-ND5, MT2A, MTDH,
MTOR, MUC1, MUC17, MUC5AC, MVP, MYC, MYCN, NAA10, NANOG, NCAM1, NDRG1, NEWENTRY, NFAT5, NFE2L2, NFKB1, NFKBIA, NGB, NGF, NMBR, NOLC1, NOP53, NOS2, NOS3, NOTCH1, NOX1,
NOX4, NPPB, NPPC, NPTN-IT1, NPTX1, NR2E1, NR3C1, NR4A3, NRP1, NRP2, OPTC, ORAI1, P2RX2, P2RX3, P4HA1, P4HTM, PAPPA2, PARK7, PCNA, PDCD4, PDCD5, PDE3A, PDGFB, PDGFRB, PDIA2,
PDK1, PER2, PFKFB3, PFKFB4, PGF, PHF8, PHLDA2, PIAS4, PIGF, PIK3CA, PIK3CB, PIK3R1, PLA2G6, PLAC4, PLAT, PLAUR, PLD2, PLIN2, PLK2, PLK3, PMAIP1, POLI, POSTN, POU5F1, PPARGC1A,
PPIAL4E, PPIB, PPP1CC, PPP1R10, PPP1R3C, PPP1R8, PPP2CA, PPP2R1A, PPP2R1B, PRDX1, PRDX3, PRKAA1, PRKAA2, PRKAB1, PRKACA, PRKAG1, PRKCD, PRKCE, PRKCZ, PRKDC, PRKG1, PRMT1, PRMT5, PRNP, PROM1,
PROX1, PSEN1, PTEN, PTGER4, PTGES, PTGIS, PTGS2, PTHLH, PTK2, PURA, PXN, RAB22A, RAC1, RAC3, RAD51, RBM3, RDH12, RECK, RELA, REST, RHBDF1, RHOA, RHOB, ROCK1, ROR1,
ROR2, RORA, RPA1, RTN4, RUNX2, RUNX3, S100A12, S100A8, S100A9, S100B, SCD, SCN5A, SDHD, SEMA3F, SEMA7A, SENP1, SERPINB5, SERPINE1, SERPINF1, SGK1, SHH, SIAH1, SIAH2, SIRT1, SLC16A1,
SLC16A4, SLC16A7, SLC1A5, SLC22A5, SLC25A14, SLC25A37, SLC27A2, SLC27A4, SLC29A1, SLC2A1, SLC2A3, SLC31A1, SLC4A1, SLCO1B3, SMAD2, SMAD3, SMAD4, SMAD7, SMARCA2, SMARCA4, SMARCA5, SMG1, SMN2, SMO, SMPD1,
SNAI1, SNAI2, SND1, SOAT1, SOD1, SOD2, SOD3, SOST, SOX9, SP1, SP3, SPHK1, SPHKAP, SPINT2, SPP1, SPTLC1, SQSTM1, SRC, SREBF1, SREBF2, SST, ST8SIA1, STAR, STAT1, STAT3,
STAT5A, STAT5B, STC1, STC2, STIM2, STK4, STOM, STUB1, SUMO1, TAFAZZIN, TAGLN, TAL1, TBXA2R, TEK, TERC, TERT, TFF3, TFRC, TGFB1, TGFB2, TGFB3, TGFBI, TGFBR1, TGFBR2, TGM2,
TH, THBS1, THPO, TIA1, TIAL1, TIMP1, TIMP2, TIMP3, TLL1, TLR2, TLR4, TLR6, TMPRSS4, TMPRSS6, TMSB4X, TNC, TNF, TNFRSF10B, TNFRSF11A, TNFSF10, TNFSF11, TNFSF12, TNNT1, TP53, TP53BP2,
TPM1, TRIB3, TRPA1, TRPC6, TRPV1, TRPV4, TTR, TUBB3, TWIST1, TWIST2, TXN, TXNDC5, TXNIP, TYMP, UBE2I, UCN2, UCP2, UGP2, ULK1, UROS, USF1, USF2, USP19, VASH1, VASH2,
VAV3, VCAM1, VDAC1, VEGFA, VEGFB, VEGFC, VEGFD, VHL, VMP1, VRK2, WARS1, WT1, XDH, XRCC5, XRCC6, YAP1, YBX3, YTHDC1, YWHAG, YWHAZ, ZEB1, ZEB2, ZFP36, ZFP36L1
